NAD+-protein-C-terminal glycine ADP-ribosyltransferase activity
Gallus gallus, Gene Ontology annotations

Catalysis of the reaction: [protein]-C-terminal glycine + NAD+ = [protein]-C-terminal O-(ADP-D-ribosyl)-glycine + nicotinamide.

Identifier: GO:0140802
Parent terms: is a NAD+-protein mono-ADP-ribosyltransferase activity
Aspect: molecular function
Evidence codes: IEA electronic annotation

Genes annotated directly (1):
- PARP9 (poly(ADP-ribose) polymerase family member 9): enables, IEA
